Compound: WAY-324977
Species: Homo sapiens
Database: Probes & Drugs

Targets (6):
- ALDH1A1 (aldehyde dehydrogenase 1 family member A1): biochemical pActivity 4.4
- GAA (alpha glucosidase): biochemical pActivity 4.4
- HPGD (15-hydroxyprostaglandin dehydrogenase): biochemical pActivity 4.5
- HSD17B10 (hydroxysteroid 17-beta dehydrogenase 10): biochemical pActivity 4.65
- KDM4E (lysine demethylase 4E): biochemical pActivity 4.5
- KMT2A (lysine methyltransferase 2A): biochemical pActivity 4.4
